positive regulation of Rac protein signal transduction
Xenopus tropicalis, Gene Ontology annotations

Any process that activates or increases the frequency, rate or extent of Rac protein signal transduction.

Identifier: GO:0035022
Synonyms: up regulation of Rac protein signal transduction; up-regulation of Rac protein signal transduction; upregulation of Rac protein signal transduction
Parent terms: is a regulation of Rac protein signal transduction; is a positive regulation of small GTPase mediated signal transduction
Regulates: positively regulates Rac protein signal transduction
Aspect: biological process
Evidence codes: IBA biological aspect of ancestor; IEA electronic annotation

Genes annotated directly (2):
- tns3 (tensin 3): involved in, IBA
- pik3cg (phosphatidylinositol-4,5-bisphosphate 3-kinase catalytic subunit gamma): acts upstream of or within, IEA
